Organism: Homo sapiens
Source: miEAA, NPInter mature

microRNAs (1):
hsa-miR-615-3p

microRNA set: C16orf59
